Organism: Drosophila melanogaster
Source: Alliance of Genome Resources disease annotations
Evidence codes: IEA electronic annotation

Associated genes (1):
- CG8300 (uncharacterized protein): implicated via orthology, IEA based on FAM177A1 (Hsa)

Disease: neurodevelopmental disorder with white matter abnormalities and gait disturbance
An autosomal recessive intellectual developmental disorder characterized by macrocephaly, global developmental delay, impaired intellectual development, seizures, behavioral abnormalities, hypotonia, and gait disturbance that has material basis in homozygous or compound heterozygous mutation in the FAM177A1 gene on chromosome 14q13.
Identifier: DOID:0070820
Synonyms: NEDWMG
Parent terms: is a autosomal recessive intellectual developmental disorder; is a Neurologic Gait Disorders; is a Nervous System Malformations
